TG(14:0/20:4(8Z,11Z,14Z,17Z)/18:3(9Z,12Z,15Z))
Homo sapiens, Harmonizome dataset HMDB Metabolites of Enzymes

Link: http://www.hmdb.ca/metabolites/HMDB42834
Set type: metabolite
Association: protein-metabolite associations by manual literature curation
Measurement: association by literature curation

Genes (34):
- APOA1 (apolipoprotein A1)
- APOA4 (apolipoprotein A4)
- APOA5 (apolipoprotein A5)
- APOB (apolipoprotein B)
- APOC3 (apolipoprotein C3)
- APOE (apolipoprotein E)
- CD36 (CD36 molecule (CD36 blood group))
- CEL (carboxyl ester lipase)
- CES1 (carboxylesterase 1)
- CETP (cholesteryl ester transfer protein)
- CPT1A (carnitine palmitoyltransferase 1A)
- CPT1B (carnitine palmitoyltransferase 1B)
- CPT2 (carnitine palmitoyltransferase 2)
- DGAT1 (diacylglycerol O-acyltransferase 1)
- DGAT2 (diacylglycerol O-acyltransferase 2)
- LIPA (lipase A, lysosomal acid type)
- LIPC (lipase C, hepatic type)
- LIPE (lipase E, hormone sensitive type)
- LIPF (lipase F, gastric type)
- LIPG (lipase G, endothelial type)
- LPL (lipoprotein lipase)
- MGLL (monoglyceride lipase)
- MOGAT1 (monoacylglycerol O-acyltransferase 1)
- MOGAT2 (monoacylglycerol O-acyltransferase 2)
- MOGAT3 (monoacylglycerol O-acyltransferase 3)
- MTTP (microsomal triglyceride transfer protein)
- P4HB (prolyl 4-hydroxylase subunit beta)
- PLB1 (phospholipase B1)
- PNLIP (pancreatic lipase)
- PNLIPRP1 (pancreatic lipase related protein 1)
- PNLIPRP2 (pancreatic lipase related protein 2 (gene/pseudogene))
- PNPLA3 (patatin like domain 3, 1-acylglycerol-3-phosphate O-acyltransferase)
- PNPLA4 (patatin like domain 4, phospholipase and triacylglycerol lipase)
- SLC27A1 (solute carrier family 27 member 1)
